# ATP-dependent activity, acting on RNA

Organism: Aspergillus nidulans FGSC A4
Source: Gene Ontology annotations
Aspect: molecular function
Evidence codes: IEA electronic annotation

Catalysis of the reaction: ATP + H2O = ADP + phosphate; this reaction requires the presence of RNA, and it drives another reaction.

Genes annotated directly: enables, IEA (4):
ANIA_04032, dbp4, dbp5, has1

Further genes annotated to more specific terms (38):
ANIA_00133, ANIA_00228, ANIA_00637, ANIA_00646, ANIA_00894, ANIA_01363, ANIA_03223, ANIA_04412, ANIA_04721, ANIA_04723, ANIA_05623, ANIA_05827, ANIA_05839, ANIA_05992, ANIA_06007, ANIA_06070, ANIA_06085, ANIA_06585, ANIA_10194, dbp10, dbp2, dbp3, dbp7, dbp8, dbp9,
ded1, dhh1, drs1, fal1, mak5, mrh4, prp28, prp5, rok1, rrp3, spb4, sub2, tif1

Identifier: GO:0008186
Synonyms: ATPase activity, acting on RNA; ATPase, acting on RNA; RNA-dependent adenosinetriphosphatase activity; RNA-dependent ATPase activity
Parent terms: is a ATP-dependent activity
Child terms with annotated genes: RNA helicase activity (39); DNA/RNA helicase activity (4)
